Organism: Macaca mulatta
Source: Gene Ontology annotations
Aspect: biological process
Evidence codes: IBA biological aspect of ancestor

Genes annotated directly (1):
- TMEM232 (transmembrane protein 232): involved in, IBA

GO term: spermatid cytoplasm removal during spermiation of flagellated sperm
The process of removing the majority of the cytoplasm and organelles from a spermatid as it develops into a mature flagellated sperm cell.
Identifier: GO:0160087
Parent terms: is a developmental process involved in reproduction; part of spermatogenesis
